Myeloid Leukemia, Chronic-Phase
Rattus norvegicus, Rat Genome Database disease ontology annotations

The initial phase of chronic myeloid leukemia consisting of an relatively indolent period lasting from 4 to 7 years. Patients range from asymptomatic to those exhibiting ANEMIA; SPLENOMEGALY; and increased cell turnover. There are 5% or fewer blast cells in the blood and bone marrow in this phase.

Identifier: DOID:9002867
Synonyms: Chronic Granulocytic Leukemia, Stable Phase; Chronic Myelogenous Leukemia, Chronic Phase; Chronic Myeloid Leukemia, Chronic Phase; Chronic Myeloid Leukemia, Stable-Phase; Granulocytic Leukemia, Chronic Phase; Myelogenous Leukemia, Chronic Phase
Parent terms: is a chronic myeloid leukemia
Evidence codes: ISO sequence orthology

Genes annotated directly (6):
- Cyp3a9 (cytochrome P450, family 3, subfamily a, polypeptide 9): treatment, ISO PMID:23394475
- Abl1 (ABL proto-oncogene 1, non-receptor tyrosine kinase): ISO PMID:11559572 | disease progression, ISO PMID:19344397
- Gfi1b (growth factor independent 1B transcriptional repressor): ISO PMID:19360458
- Bcr (BCR activator of RhoGEF and GTPase): disease progression, ISO PMID:19344397
- Gfi1 (growth factor independent 1 transcriptional repressor): ISO PMID:19887785 | disease progression, ISO PMID:23411466
- Ercc1 (ERCC excision repair 1, endonuclease non-catalytic subunit): treatment, ISO PMID:22821389
